microRNA set: DDX1
Species: Homo sapiens
Database: miEAA, miRTarBase mature

microRNAs (2):
- hsa-miR-342-5p
- hsa-miR-1260a
